Gene set: cardiovascular system
Species: Homo sapiens
Database: Harmonizome dataset TISSUES Experimental Tissue Protein Expression Evidence Scores
Description: The system of heart and blood vessels. (BRENDA Tissue and Enzyme Source Ontology, BTO_0000088)
Set type: tissue
Association: protein-tissue associations by integrating evidence from experimental studies
Measurement: association by data aggregation

Genes (1623):
DDI1, OBSL1, NRIP1, HSPG2, SYNE1, SPTBN4, SPTBN2, SPTBN1, FLNC, NUMA1, SPTB, SPX, NAALAD2, GPI, MACF1, PRX, NHERF4, NCF1, ISG20L2, INTS13, AHNAK, CLTC, PTN, LAMA2, DDIAS,
CYP2C9, AHNAK2, CALM2, CALM1, MB, ENO1, GHITM, LAMB1, LAMB2, MGP, XRCC6, FTL, SERF2, TUBA1B, EEF1A1, CALU, DCN, RGS4, RGS5, XIRP1, YWHAE, ITGB1, DYNLL1, FOS, IL1B,
RPS25, RPS20, EMP1, TMSB4X, PGK1, CD59, EEF1G, RPL9, RPL6, RPL4, RPL3, MCAM, KLHL41, HSPA1A, ACTC1, RACK1, FHL1, FTH1, TUBB, PI4KAP2, PTTG1IP, PLAT, B2M, TXNIP, CLIC4,
ATP5F1A, LMNA, NPPA, CAV1, DES, HSPB7, HDLBP, PRPF8, TMSB10, DDX5, SMG9, ACTB, MMP1, WARS1, FSTL1, UBC, PKM, NONO, ANKRD1, HMGB1, EIF3L, ANXA2, PYGM, EFEMP1, LPL,
PLS3, SPARC, AFP, CD36, ENG, RPL37, RPL31, P4HB, MYL7, MYL2, MYL3, GRN, VCL, UTRN, CAP1, HSP90B1, FN1, EIF1, LUM, RPS3A, NEB, NES, CD74, TPM2, TPM1,
GAPDH, EIF4G2, RPL38, RPL32, RPL30, RPL23A, CA3, COXFA4, HEXB, RBMX, OGN, TGFBI, MYOM2, CCT3, CCT7, RPL27A, RPL13A, LRPPRC, RPLP2, RPLP1, RPLP0, KTN1, TTN, CCN2, HADHB,
MT-ATP8, CSH2, NRAP, MYBPC3, LAMC3, LAMC1, TNNT2, PDLIM3, HUWE1, TNNI3, ACTG1, ZNF207, IDH2, QARS, RPL41, SEPTIN7, ALB, CRYAB, LDHA, SERPINH1, UQCRC2, NDRG2, COX7C, RPS13, RPS11,
RPS16, RPS19, EIF4A2, IRF7, VIM, AP2M1, AGT, CD44, ACTA1, CKM, HSP90AB1, SGK1, RPL15, RPL17, RPL10, PPP2R1A, SPARCL1, LAMA1, LAMA3, LAMA5, HSP90AA1, HSPA9, HSPA8, RPS4X, RPS7,
RPS6, RPS8, RPL27, RPL26, RPL23, RPL22, SRGN, GOT2, ACTA2, PLN, PEA15, TNNC1, TNNC2, LDB3, TPT1, MYH6, MYH7, APLP2, RPL10A, BGN, ALDOA, ALDOC, HBG1, CAVIN1, CFD,
COL14A1, RPL12, ENO3, SORBS2, RPL18A, GBX2, DYNC1I2, LAMB4, CASQ1, CASQ2, NUCKS1, XRCC5, PLA2G2A, HLA-B, ACTN2, ACTN1, ACTN4, GDI2, GDI1, COX5A, LGMN, TPD52L2, EEF1A2, MYH7B, TCAP,
CKMT2, YBX3, STIP1, UBA52, HNRNPA1, HSPD1, TPI1, CTSB, UBA1, NACA, RPL7A, STRAP, CNBP, PPIA, TF, TG, RAN, SNRNP200, IGF2, GLO1, COL6A1, WBP2, COL6A2, MORF4, DSP,
RPL37A, SOD1, ISLR, COX6C, RPS27, RPS24, RPS23, RPS28, RPS29, TMBIM6, TMBIM1, WDR1, NREP, PFKM, OS9, TMED4, HNRNPK, FASN, HNRNPC, HNRNPF, GARS1, EWSR1, SERINC3, RPL5, ACO2,
RPL7, RARS1, ECH1, DGCR8, LAPTM4A, MAT2A, PRKCSH, CTNNA1, DHX9, PSAP, IGFBP3, H3-3B, H3-3A, CSNK1A1, RAP1B, MARCKS, H2AZ1, UBE2D3, LGALS3BP, G0S2, ACADVL, LMNB2, LMNB1, ATP5PD, ATP5PO,
ATP5F1B, ATP5F1E, ATP5F1D, HHIP, FUS, B4GALT4, HSPB1, PEDS1, AGRN, MYL12A, NAP1L1, PTGDS, LIMS1, TIMP2, HLA-C, PLOD1, TPK1, CSPP1, UBB, AQP1, ASAH1, EIF3D, ARL6IP5, ARL6IP1, LY6G5B,
UQCRQ, BTF3, GPNMB, UBR4, SDHA, EIF3A, TMSB15A, ANXA1, ANXA6, MEST, PYGB, PYGL, PGM1, RPL35A, HYOU1, CALD1, RAB7A, DEPP1, HNRNPH1, MYOZ2, MMADHC, EEF1B2, TCF4, PRDX1, CD34,
RHOB, RHOA, TPR, RYR2, MYL6, SURF4, ATP2A2, ATP1A3, VCP, LGALS1, GNAS, ACTR3, SLC35B2, S100A1, CCDC39, PLK3, PLK2, SMC1A, PDE4DIP, CRIP2, CD63, WSB1, SLC3A2, RPL3L, RPL39,
RPL34, RPL35, BSG, POSTN, CXCL6, SDCBP, RBM6, VAMP3, MYOM3, WLS, CCT8, CCT4, FABP4, FABP3, PGAM1, SELENOW, HMGA1, ADH1B, TFPI2, CDC42, DLD, ZNF106, CCDC141, PZP, MDH2,
MDH1, SYNPO2L, SERPINE1, SERPINE2, PDLIM5, CAPNS1, TM4SF1, SLC25A3, RTN4, TNNI1, UGP2, CD164, TXNDC5, NEK10, SNORA29, NPPB, RPS15A, NPM1, SERP1, NEXN, CSRP3, LDHB, RNF10, COL4A1, GJA1,
NDRG1, SRSF3, SRSF2, PIGT, NUCLEOLIN, ATP5MG, HBA2, SMPDL3A, RPL36A, NDUFS1, NDUFS5, EEF2, IFITM2, COX7A1, FAM170A, GNAI3, RPS12, RPS10, RPS17, RPS14, RPS18, MAP1LC3B, EIF4A1, RAB11A, TNFRSF1A,
AGL, CSDE1, COL1A1, ARF1, ARF4, SMARCA5, CKB, SUMO2, RPL11, RPL18, RPL19, MORF4L2, MYH10, MYH11, MYH13, MYH14, HSPB6, FAM223B, A2M, FAU, OAT, C1QL3, PLPP7, MYOT, GABARAPL3,
GSN, PABPC1, CS, PPP1CB, NUCB1, ARPC5, DDX17, COPA, COX8A, TXNRD1, CST3, RPS27A, NDUFV1, LAMA4, CCN1, SERPING1, CYC1, THBS1, DSTN, HNRNPDL, TMEM263, FOXC1, RPN1, TMSB4XP4, SLC25A4,
RPS5, RPS3, RPS2, VDAC1, RPSA, RPL21, NEBL, COL3A1, SF3B1, GOT1, STMN1, STMN2, BZW1, MYH3, MYH9, HBG2, LRRC75A, EIF4B, VCAN, NSRP1, ITGA5, ART3, CRTAP, CFH, CALM3,
RPL36AL, CHMP5, TAGLN, PDK2, PDK4, ATP5F1C, BTG1, FHOD3, PSMB7, PSMB6, PSMB4, PSMB3, CHMP4B, MCL1, SORBS1, FKBP10, MAP1B, GSDME, PCNP, ILF2, ADAM15, G3BP1, PLTP, CDC37, MPHOSPH6,
SAMD4B, RSRC2, ABI1, TIMP1, KCNA5, OPTN, SERPINB2, KLHDC3, HLA-A, BEX3, EZR, ABLIM1, ABLIM3, SPTA1, ADGRL4, COX5B, TMEM258, TRMT112, MPC2, MPC1, SLN, AZIN1, DYNLT2B, SNRPD2, TUBA1A,
STOM, ANAPC5, EXOSC10, MOB4, CALR, DCXR, NFYC, CCNI2, PAM, ARCN1, TLE5, PDHA1, RFPL4A, CALCOCO2, TMEM242, H1-4, BLOC1S1, SLC38A1, SLC38A2, YBX1, NCOA4, IDI1, HIGD2A, NID2, NID1,
HNRNPA3, HNRNPA0, CTSL, CTSA, CTSD, UBA6, UBA3, PHF23, GLUL, ACOT13, SYNGR2, FXR1, CHCHD2, CHCHD3, TSPYL1, TSPYL2, XIRP2, VWF, NRP1, SYNPO2, TXN2, YWHAQ, YWHAH, YWHAB, YWHAG,
RPSA2, PPIG, PPIF, PPIB, LLPH, NAA50, RBM24, RRM1, RWDD2B, SLC4A3, DCTN2, DCTN1, RPS4Y1, MXRA7, FGA, FGB, MAP3K20, HNRNPR, C1QBP, HNRNPL, GOLGB1, GADD45B, MKNK2, MAP4, MAPKAPK3,
MAPKAPK2, LINC01590, AARS1, TRAPPC1, TUG1, SSB, UGDH, DYNLL2, GPS1, DNASE1L1, MLIP, SNORD1C, FBXO40, SFRP2, SFRP1, COL1A2, EIF1B, TCEAL9, PCM1, RTRAF, NSA2, EMILIN1, DDX24, ZCCHC17, DST,
CAPZA2, CAPZA1, AP2B1, KRT6A, LTA4H, DSC2, SOD2, PKIG, PKIA, SERPINA3, SYNPO, ANP32B, ANP32CP, NEDD8, LMOD3, LMOD2, DAB2, ADSS1, NASP, TMEM135, HCLS1, LIMCH1, RPS26, RPS21, PREP,
UBE2G2, COX6A1, COX6A2, TRIM54, ATP6V1E1, GNG5B, PRMT2, PEBP1, SLC29A1, CBX1, MRPS15, SNURF, SSR3, OXA1L, CHURC1, PCMT1, TMED2, HNRNPU, TMED9, HNRNPM, HNRNPD, CD55, HIPK2, GTF3C5, GAR1,
MTIF3, EEA1, SH3BGRL, SERINC1, PINK1, CAMTA1, DCAF6, C10orf71, HMGCS1, OAZ1, URI1, EEF1D, ADAM9, RPL8, SCD, TMEM69, ITM2C, ITM2A, IGHG1, JAK1, ACO1, ITM2B, KLF2, PTGES3, MRPS18B,
RTBDN, EDF1, FIS1, DHX16, DHX15, ZNF788P, HSPA1B, PTGIR, GCOM1, STK38L, LAPTM4B, HHATL, FHL2, SPOP, TP53BP1, GLRX5, S100A10, S100A13, TNXB, UBL5, FLNA, MT2A, PSMD8, PSMD7, PSMD1,
PSMD3, DKK3, YEATS2, HDAC2, CMC2, CTNNA3, ATIC, SYNM, UBE2L3, MZT2A, ZC3H13, LRPAP1, SYPL1, APP, IGFBP7, IGFBP5, CLIC5, CLIC1, SBDS, AP2A1, ZSCAN1, AKIRIN1, SRRM2, DYNC1LI2, PRKACG,
PRKACA, SH3BGR, MFGE8, OGDH, PEG10, PALMD, CITED2, SAMHD1, CHMP2A, STYXL2, APOD, MRPL40, MRPL46, CCDC3, HP, ECE1, CAV2, SARNP, MRPS28, MRPS24, DEK, MANEA, NIPSNAP2, ATP5PF, ATP5ME,
ME2, NHERF2, KRT10, ACAA2, CMTM2, CMTM1, NDUFA11, NDUFA12, NDUFA13, GNG5, SMARCE1, SMYD1, SMYD2, CLK1, SPATA33, ELN, CYBB, ARHGAP45, KPNA2, HSPB3, HSPB8, TAF7, PDCD4, ATP5IF1, PRNP,
TMEM59, ACLY, MGST3, MGST1, ACTR1A, WDR77, TRIM28, PPDPF, BAG6, ATXN10, MYL12B, KANK2, CANX, GTF3A, AGO1, USO1, AK1, TBCA, ITLN1, SKP1, TECRL, MAEA, CDH2, TIMP3, HLA-E,
IPO8, IPO7, IPO5, PAQR3, CMPK1, FITM1, AP1S2, ATP5MF, PLXND1, STARD10, F13A1, NOP56, MGAT1, GLRX, MMP2, SHMT2, PPFIBP1, JUN, JUP, CTNND1, NPAS2, PURA, FGF12, FGF17, TMX4,
DAZAP2, EXOC6B, MRFAP1L1, APOL3, OGA, H3-4, ATP6V0C, COL5A2, COL5A1, LAMP1, ALDH2, UQCR10, UQCR11, EIF3C, CD81, SLC8A1, GALNT13, BRI3, AFG3L2, TICAM2, ARL6IP4, LONP1, NDUFAF3, PRKAR1A, SAR1B,
TKT, DNAJB4, LRRC39, MFN2, SVIL, UQCRH, UQCRB, PSMA2, EIF3CL, CCNI, GSTP1, SDHB, CAPZB, TOMM6, TOMM7, GSTO1, TGM2, EIF3H, EIF3K, EIF3M, EIF3E, EIF3F, CHCHD2P9, DNAJB1, DNAJB6,
PPP1R3C, CAST, ANXA5, ANXA7, PGM5, GCN1, PPP1R12B, VPS35, THY1, TARDBP, PFN1, IL32, NMRK2, GATC, LETM1, PXDN, NPEPPS, HNRNPH3, HNRNPUL2, PAIP2, TXN, SLC35E3, UROD, HOXD11, LMCD1,
PRCP, POPDC2, KIF1C, COPB1, COPB2, SNX17, SMTN, TMEM87A, GPD2, MICU1, EIF4EBP2, IRX3, XPO1, XPO7, DBNDD2, MSL1, CIRBP, DBI, PPP5C, FILIP1, PRDX6, PRDX5, PRDX3, PRDX2, IFI27,
ACADM, CSNK2B, ALDH1A1, FXYD1, RCN1, RHOJ, RHOC, HIGD1A, NPR3, NR2F1, HSPE1, EIF2S2, HRC, SET, TMED10, PRSS23, TLN1, PITRM1, RNASEK, RNASE1, RNASE9, CCDC80, TOMM20, TOP2B, SGCB,
IDH3B, CNDP2, GADD45GIP1, EMCN, VEGFA, VEGFB, FLOT1, ANK3, NR4A1, NDUFB9, NDUFB8, NDUFB7, NDUFB5, NDUFB4, NDUFB3, NDUFB2, NDUFB1, PHB1, RBM39, UGGT1, GABARAP, MANF, HIC1, TNFSF4, RAD50,
MYL4, MYL1, MYL9, YME1L1, GORASP2, ATP5MC3, ATP5MC2, GYS1, TCEAL3, TCEAL4, GOLIM4, RETREG1, ATP1A1, DPYSL3, CFLAR, RAC1, DNAJA2, DNAJA1, DNAJA4, MRPL20, MYO1C, LGALS3, LGALS7, TAX1BP1, ZFAND5,
TTC1, TTC3, ADH5, IL6ST, DBNL, ACAT1, GINM1, HYPK, PRKAA2, TIMM8B, UBE2B, COQ9, C1S, C1R, HIPK3, CDKN1C, S100A9, S100A8, S100A4, S100A6, TCFL5, GNG12, COPZ1, TIMMDC1, IFI6,
TMEM143, KIF23, TFRC, NDUFV2, PFDN2, PFDN5, DTNA, TAF1B, HMGN2, HMGN1, EFTUD2, PLP2, TRDN, DNAJB11, MDM2, CD68, ISCU, C1QB, SERPINF1, OXCT1, POLR3GL, RAB2A, RAB21, RABGAP1L, TNS1,
COX17, TPM4, TPM3, FBXW5, ETFA, TGFBR2, ETFB, SH3RF2, PERP, PNRC2, FSCN1, VARS1, RDH11, EIF4G1, CD151, TACC1, TACC2, DEFB124, RPL36, ATF4, PLPP3, PPWD1, SDF4, B3GALT2, SARS1,
HERPUD1, TSC22D1, TSC22D3, IARS1, PDE3A, NDUFA6, NDUFA7, NDUFA5, NDUFA3, NDUFA1, NDUFA8, NDUFA9, EIF5, CRIM1, CSE1L, UNC45B, MTHFD1L, RBM4, RBM3, CAT, COA3, FBLN1, FBLN5, ALYREF, ALPK2,
MYOM1, CORO1C, YWHAZ, GPR22, SIRT2, MFAP5, MFAP4, MFAP1, SNAP23, LITAF, CCT2, CCT5, ASPN, CTNNB1, LRRC2, TOB1, LBH, ATP1B1, SNX3, PHKG1, FABP5, CNN3, EIF5B, TUBB6, RPP38,
NNT, MSN, CLPTM1, NUDT4, LARS1, LYVE1, HIF1A, DDR2, KCNJ8, CMYA5, ATP5MK, NUP210L, HADHA, TUBB4B, AADACL2, LMO7, ATPAF1, PSMC1, PSMC2, PSMC6, CCL2, PHB2, LUC7L3, LUC7L2, FREM2,
MATR3, FRMD8, MCM7, SQSTM1, PDZD9, WTAP, P4HA2, NF1, ZNF816, NIBAN1, SLIRP, DYNC1H1, KRT28, KRT25, SRP14, AOPEP, DPEP1, MAP7D1, PDLIM1, QKI, KPNB1, RTN3, PKP2, FILIP1L, NOXO1,
RAB13, RAB12, RAB14, RAB1A, SON, CPNE3, SLMAP, EHD2, EHD1, GLUD2, PDIA6, PDIA4, PDIA3, CD163, SPMIP2, PGAM2, UQCRFS1, PRMT5, NANOS1, GCDH, PLIN4, MOCS2, ATP5MJ, RHOQ, CD14,
PTX3, DDB1, EPAS1, CLU, COQ8A, NPPC, IFITM3, CUTA, IFITM1, MRPL41, PTMAP7, ADAMTS1, LCE1D, IMMT, MAPRE1, ENAH, SEPTIN2, YARS1, MYL11, SARAF, KDELR2, ST13, TXLNB, CSRP1, ATP6V1F,
RBM17, MVP, NFE2L2, NFE2L1, CYB5R3, MLLT11, BCAR1, CD99, SOX4, INHBB, GOLGA4, PTMS, TRAP1, RAD23A, CFL2, CFL1, COL4A2, COX4I1, ATP6V0E1, SIX5, UQCRC1, TMEM14C, TMEM14B, ZMAT2, TARS1,
TUFM, MBNL1, NDRG4, SRSF5, SRSF4, SRSF6, SRSF1, SRF, SRL, SF3B3, LOX, SAP18, NHP2, TMA7, CRYM, AKAP4, AKAP1, EIF2A, GUK1, ARHGDIB, ARHGDIA, ZNF91, TBX20, SHC1, GBE1,
NDUFS2, NDUFS3, NDUFS4, NDUFS7, GASK1B, PCOLCE, ISCA1, SNRPN, NFIL3, HINT1, U2AF1, COX7A2, MTHFD1, RTCB, KIAA0232, ATP6AP1, RBBP7, RBBP4, NARS1, TENT4A, NAMPT, COX7B, NKX2-5, TMEM98, KLHL31,
PEX1, GNAI2, RPS15, RRAGA, LTBP4, LTBP1, SLC25A12, SLC25A11, COX6B1, MRFAP1, TRIM63, RDX, PARK7, PPP4R1L, NDUFA10, CLEC3B, IDH3A, CCNG1, BBS2, ESM1, PIK3CA, HMCN2, KCNG3, COL6A3, ANXA11,
MRPL3, TMSB4XP8, PTP4A2, PA2G4, UQCC2, POLR2A, RPS26P6, CXCL12, CXCL14, ZIC3, ACP1, HLA-DRA, MIR1244-1, VAT1, S1PR1, ENY2, CDK9, RPL14, GPATCH8, RPL13, SAT1, NSF, PLEKHA4, ECI2, SYVN1,
TPTE, NDUFC2, MIF, SF3A1, RANBP6, RANBP1, CAPRIN1, SLC9A1, C12orf57, HNRNPA2B1, PCBP2, PCBP1, CREB3L1, NDUFAB1, HEBP2, TRIR, MYOF, PIWIL4, ATP5PB, GABARAPL1, GABARAPL2, PSME3, PSME1, PABPC4, OPLAH,
DMKN, GSTK1, SERBP1, MRPL34, SAA1, RSL24D1, ELOB, ELOC, MON1A, PPM1B, PPM1K, C3, C7, CP, SEPTIN11, SPAG7, NFKBIA, SRP9, HSDL2, NUCB2, SRPX, ARPC3, ARPC2, LAP3, STARD7,
TRIP10, HSBP1, PNPLA2, SFPQ, WBP11, PALLD, PMP22, RBPMS, TNPO1, ARL8B, GYG1, SLC41A1, MCM3, CCDC47, FBXO28, TUBA4A, PCCB, ATP6V1G2, LAMTOR5, CYCS, GPX1, PRDM6, ANAPC16, HADH, RTL8C,
GATA4, CCND1, CCND2, RPS27L, TAF10, TAF15, FH, DYNLRB1, SPATA20, IFTAP, THBS4, SCP2, PDCD6IP, HSPA5, HSPA4, MYPN, DMAC1, SHROOM3, ASB2, DMAC2, TMEM43, SEPHS2, DLST, PAPOLA, LYPLAL1,
SLC25A6, SLC25A5, KIF5B, IARS2, USP48, VDAC3, VDAC2, RPS9, TAPBP, RPL29, RPL28, RPL24, ACSL1, ACSL5, SMPX, TPP2, DECR1, COMMD1, SEM1, SF3B2, MCRIP2, ADD3, DPP7, IK, NDUFB10,
IKBIP, ELOVL5, DUSP6, DUSP1, DUSP3, BMP10, SEMA4A, KCNQ3, SPCS2, BZW2, ATP5MC1, MYH1, ADPRHL1, STUB1, CAPN1, FKBP5, FKBP9, SNU13, PANK4, GPX3, GPX4, RCAN1, RCAN2, PARVA, CAVIN4,
YIPF5, SPTAN1, YPEL5, EIF4H, SND1, USP1, BLCAP, ETFDH, SUCLG1, TMOD1, BTBD1, ATRN, NFIC, RPL17P9, SNX32, CKAP4, S100A11, RBFOX2, MYL6B, EML6, PGAM4, SNX22, PLEKHA7
